Organism: Xenopus tropicalis
Source: Alliance of Genome Resources disease annotations
Evidence codes: IEA electronic annotation

Associated genes (1):
- uqcc3 (ubiquinol-cytochrome c reductase complex assembly factor 3): implicated via orthology, IEA based on UQCC3 (Hsa)

Disease: mitochondrial complex III deficiency nuclear type 9
A mitochondrial complex III deficiency that has material basis in homozygous mutation in the UQCC3 gene on chromosome 11q12.
Identifier: DOID:0080118
Synonyms: MC3DN9
Parent terms: is a mitochondrial complex III deficiency
